intracellular receptor signaling pathway
Mus musculus, miEAA, miRPathDB GO Biological process mature

microRNAs (11):
- mmu-miR-664-3p
- mmu-miR-532-5p
- mmu-miR-135a-5p
- mmu-miR-582-5p
- mmu-miR-135b-5p
- mmu-miR-449b
- mmu-miR-503-5p
- mmu-miR-511-5p
- mmu-miR-449c-5p
- mmu-miR-23b-3p
- mmu-miR-23a-3p
